regulation of neural precursor cell proliferation
Rattus norvegicus, Gene Ontology annotations

Any process that modulates the frequency, rate or extent of neural precursor cell proliferation.

Identifier: GO:2000177
Parent terms: is a regulation of cell population proliferation
Regulates: regulates neural precursor cell proliferation
Child terms with annotated genes: regulation of cerebellar granule cell precursor proliferation (8); regulation of oligodendrocyte progenitor proliferation (15); regulation of neuroblast proliferation (40); regulation of cell proliferation in midbrain (2); negative regulation of neural precursor cell proliferation (33); positive regulation of neural precursor cell proliferation (69)
Aspect: biological process
Evidence codes: IEA electronic annotation; IMP mutant phenotype; ISO sequence orthology; ISS sequence or structural similarity

Genes annotated directly (6):
- Id2 (inhibitor of DNA binding 2): acts upstream of negative effect, ISS; ISO
- Ntrk3 (neurotrophic receptor tyrosine kinase 3): involved in, IMP PMID:12075995
- Prdm4 (PR/SET domain 4): involved in, IMP PMID:23048031
- Shcbp1 (SHC binding and spindle associated 1): involved in, IEA; ISO
- Six3 (SIX homeobox 3): involved in, ISO
- Trim71 (tripartite motif containing 71): involved in, ISS; ISO

Genes annotated directly: acts upstream of or within, ISO (8):
Foxo1, Ptbp2, Smarca1, Nf2, Foxg1, Rhoa, Sall1, Foxo3

Further genes annotated to more specific terms (107):
Afdn, Dct, Egf, Drd2, Lyn, Tafa1, Hdac5, Cntf, Ctnnb1, Dll4, Nog, Gnai2, Bex1, Spint1, Gpr37l1, Adgrg1, Nrg1, Sirt2, Lims1, Tgfb1, Ptn, Sbno1, Gli3, Skor2, Disc1,
Nf1, Tp53, Optn, Prox1, Nap1l1, Cdh2, Pde9a, Mdk, Aspm, Ell3, Kctd11, Lrp2, Emx1, Nes, Shoc2, Smarcd3, Rassf10, Vax1, Ccr5, Cx3cl1, Slc16a2, Otp, Gng5, Grm5, Cdon,
Gak, Cntfr, Kdm1a, Cend1, Sox2, Wnt5a, Slc6a4, Fzd9, Adcyap1, Wdr62, Ptprz1, Spint2, Lrrk2, Bdnf, Wnt3a, Kdm2b, Il1b, Igf1, Shh, Dmrta2, Zfp335, Vegfc, Btg2, Gjc2, Pax6,
Tox, Sox10, Appl2, Src, Lims2, Pitx3, Lhx2, Fgf2, Gata2, Cx3cr1, Notch1, Rsu1, Vegfa, Disp3, Setd1a, Mapk8, Mir137, Hif1a, Insm1, Cd24, Ngfr, Gdpd2, Smo, Erbb2, Ctnna1,
Fzd3, Tf, Flna, Nr2e1, Cip2a, Ilk, Ascl1
